Organism: Homo sapiens
Source: Orphanet rare diseases and associated genes

Associated genes (1):
- GFM2 (GTP dependent ribosome recycling factor mitochondrial GFM2): disease-causing germline mutation(s), PMID:22700954 PMID:26016410 PMID:29075935

Disease: Combined oxidative phosphorylation defect type 39
A rare mitochondrial oxidative phosphorylation disorder characterized by early onset of severe developmental delay (sometimes with regression of developmental milestones) and intellectual disability, poor or absent speech, and hypotonia. Other features include movement disorder, seizures, or microcephaly, among others. Brain imaging may show features of Leigh syndrome with signal abnormalities in the basal ganglia or mid brain, cerebellar atrophy, or thin corpus callosum.
Identifier: ORPHA:565624
Parent terms: is a Mitochondrial disorder due to a defect in mitochondrial protein synthesis; is a Neurometabolic disease; is a Rare syndromic intellectual disability without multiple congenital anomalies/dysmorphic syndrome
